Set: linitis plastica
Species: Homo sapiens
Database: Harmonizome dataset DISEASES Text-mining Gene-Disease Association Evidence Scores
Set type: disease
Association: gene-disease associations from automated text-mining of biomedical literature
Measurement: association by text-mining

Genes (22):
SCN10A, PSCA, PKM, B4GALT5, KRT20, TGFB1, PGRMC1, PIP, PRSS1, KRT7, FGF7, PTGER4, TIMP3, ACP3, APOLD1, CTNNB1, CDH1, ZNF135, CSN1S1, IFT122, NF1, GAST
